GO term: protein localization to euchromatin
Species: Caenorhabditis elegans
Database: Gene Ontology annotations
Description: A process in which a protein is transported to, or maintained in, a location within an euchromatin.
Identifier: GO:1905632
Synonyms: protein localisation in euchromatin; protein localisation to euchromatin; protein localization in euchromatin
Parent terms: is a protein localization to chromatin
Aspect: biological process
Evidence codes: IMP mutant phenotype

Genes annotated directly (1):
- mrg-1 (Mortality factor related protein 1): involved in, IMP (has input cbp-1) PMID:31118512
